OTX2 (orthodenticle homeobox 2) (part 1 of 4)
Homo sapiens, TFLink, small- and large-scale evidence

Targets (13511):
A1BG, A4GALT, A4GNT, AAAS, AACS, AADAT, AAGAB, AAK1, AAMDC, AAMP, AANAT, AAR2, AARD, AARS1, AARS2, AARSD1, AASDH, AASDHPPT, AASS, AATF, ABAT, ABCA1, ABCA2, ABCA3, ABCA4,
ABCA5, ABCA7, ABCA8, ABCA9, ABCB1, ABCB10, ABCB11, ABCB6, ABCB7, ABCB8, ABCB9, ABCC1, ABCC10, ABCC12, ABCC3, ABCC4, ABCC5, ABCC8, ABCC9, ABCD1, ABCD2, ABCD3, ABCD4, ABCE1, ABCF1,
ABCF2, ABCF3, ABCG1, ABCG2, ABCG4, ABHD10, ABHD11, ABHD12, ABHD13, ABHD14A, ABHD14A-ACY1, ABHD14B, ABHD16A, ABHD17A, ABHD17B, ABHD17C, ABHD18, ABHD2, ABHD3, ABHD4, ABHD5, ABHD6, ABHD8, ABI1, ABI2,
ABI3, ABITRAM, ABL1, ABL2, ABLIM1, ABLIM2, ABLIM3, ABR, ABRAXAS1, ABRAXAS2, ABT1, ABTB1, ABTB2, ABTB3, ACAA1, ACAA2, ACACA, ACACB, ACAD10, ACAD11, ACAD8, ACAD9, ACADL, ACADM, ACADSB,
ACADVL, ACAN, ACAP1, ACAP2, ACAP3, ACAT1, ACAT2, ACBD3, ACBD4, ACBD5, ACBD6, ACBD7, ACCS, ACD, ACE, ACER2, ACER3, ACHE, ACIN1, ACKR1, ACKR2, ACKR3, ACLY, ACO1, ACO2,
ACOT11, ACOT13, ACOT7, ACOT8, ACOT9, ACOX1, ACOX2, ACOX3, ACP1, ACP2, ACP3, ACP6, ACP7, ACSF2, ACSL1, ACSL3, ACSL4, ACSL6, ACSM1, ACSM3, ACSS1, ACSS2, ACSS3, ACTA1, ACTA2,
ACTB, ACTG1, ACTL6A, ACTL6B, ACTMAP, ACTN1, ACTN2, ACTN3, ACTN4, ACTR10, ACTR1A, ACTR1B, ACTR2, ACTR3, ACTR3C, ACTR5, ACTR6, ACTR8, ACVR1, ACVR1B, ACVR1C, ACVR2A, ACVR2B, ACVRL1, ACY1,
ACYP1, ACYP2, ADA, ADA2, ADAM10, ADAM11, ADAM15, ADAM17, ADAM19, ADAM22, ADAM23, ADAM28, ADAM29, ADAM32, ADAM9, ADAMTS1, ADAMTS10, ADAMTS12, ADAMTS15, ADAMTS17, ADAMTS18, ADAMTS19, ADAMTS3, ADAMTS4, ADAMTS6,
ADAMTS9, ADAMTSL1, ADAMTSL4, ADAMTSL5, ADAP1, ADAP2, ADAR, ADAT1, ADAT2, ADAT3, ADCK1, ADCK5, ADCY1, ADCY3, ADCY5, ADCY6, ADCY7, ADCY9, ADCYAP1, ADD1, ADD2, ADD3, ADGRA2, ADGRA3, ADGRB2,
ADGRB3, ADGRD1, ADGRE3, ADGRF1, ADGRF2P, ADGRF3, ADGRF4, ADGRF5, ADGRG1, ADGRL1, ADGRL2, ADGRL3, ADGRV1, ADH5, ADHFE1, ADI1, ADIG, ADIPOR1, ADIPOR2, ADISSP, ADK, ADM, ADNP, ADNP2, ADO,
ADORA1, ADORA2A, ADPGK, ADPRHL1, ADPRM, ADPRS, ADRA1A, ADRA1B, ADRA1D, ADRA2A, ADRB2, ADRM1, ADSL, ADSS1, ADSS2, ADTRP, AEBP1, AEBP2, AEN, AFAP1, AFAP1L1, AFDN, AFF1, AFF3, AFF4,
AFG1L, AFG2A, AFG2B, AFG3L2, AFMID, AFP, AFTPH, AGA, AGAP1, AGAP2, AGAP3, AGBL1, AGBL4, AGBL5, AGFG1, AGFG2, AGGF1, AGK, AGL, AGMO, AGO1, AGO2, AGO3, AGPAT1, AGPAT3,
AGPAT4, AGPAT5, AGPS, AGR2, AGRN, AGT, AGTPBP1, AGTRAP, AHCTF1, AHCY, AHCYL1, AHCYL2, AHDC1, AHI1, AHNAK, AHR, AHSA1, AHSA2P, AIDA, AIFM1, AIFM2, AIG1, AIM2, AIMP1, AIMP2,
AIP, AIPL1, AIRIM, AJAP1, AJUBA, AK1, AK2, AK4, AK5, AK6, AK7, AK9, AKAIN1, AKAP1, AKAP10, AKAP11, AKAP12, AKAP13, AKAP14, AKAP17A, AKAP19, AKAP3, AKAP4, AKAP6, AKAP7,
AKAP8, AKAP8L, AKAP9, AKIP1, AKIRIN1, AKIRIN2, AKNA, AKNAD1, AKR1A1, AKR1B1, AKR1D1, AKR7A2, AKR7L, AKT1S1, AKT2, AKT3, AKTIP, ALAD, ALAS1, ALB, ALCAM, ALDH16A1, ALDH18A1, ALDH1A1, ALDH1A2,
ALDH1A3, ALDH1B1, ALDH2, ALDH3A1, ALDH3A2, ALDH3B1, ALDH4A1, ALDH6A1, ALDH7A1, ALDH9A1, ALDOA, ALDOC, ALG1, ALG10, ALG10B, ALG11, ALG12, ALG13, ALG14, ALG2, ALG3, ALG5, ALG6, ALG8, ALG9,
ALK, ALKBH1, ALKBH2, ALKBH3, ALKBH4, ALKBH5, ALKBH6, ALKBH7, ALKBH8, ALMS1, ALOX12B, ALOX5AP, ALOXE3, ALPK1, ALPK2, ALPL, ALS2, ALX1, ALYREF, AMACR, AMBN, AMBRA1, AMD1, AMDHD1, AMDHD2,
AMER1, AMER2, AMER3, AMIGO2, AMIGO3, AMMECR1, AMMECR1L, AMN1, AMOT, AMOTL1, AMOTL2, AMPD2, AMPD3, AMPH, AMY2B, AMZ2, ANAPC1, ANAPC10, ANAPC11, ANAPC13, ANAPC15, ANAPC16, ANAPC2, ANAPC4, ANAPC5,
ANAPC7, ANG, ANGEL1, ANGEL2, ANGPT1, ANGPT2, ANGPTL1, ANGPTL2, ANGPTL6, ANGPTL7, ANK2, ANK3, ANKAR, ANKDD1A, ANKDD1B, ANKEF1, ANKFN1, ANKFY1, ANKH, ANKHD1, ANKHD1-EIF4EBP3, ANKIB1, ANKK1, ANKLE2, ANKMY1,
ANKMY2, ANKRA2, ANKRD1, ANKRD10, ANKRD11, ANKRD12, ANKRD13A, ANKRD13B, ANKRD13C, ANKRD13C-DT, ANKRD13D, ANKRD16, ANKRD17, ANKRD18A, ANKRD23, ANKRD24, ANKRD26, ANKRD27, ANKRD28, ANKRD29, ANKRD31, ANKRD33, ANKRD33B, ANKRD34A, ANKRD35,
ANKRD36, ANKRD37, ANKRD39, ANKRD40, ANKRD42, ANKRD44, ANKRD46, ANKRD49, ANKRD50, ANKRD52, ANKRD54, ANKRD6, ANKRD65, ANKRD7, ANKS1A, ANKS1B, ANKS3, ANKS6, ANKUB1, ANKZF1, ANLN, ANO10, ANO2, ANO3, ANO4,
ANO6, ANO7, ANO8, ANP32A, ANP32B, ANP32E, ANTKMT, ANTXR1, ANTXR2, ANXA1, ANXA10, ANXA11, ANXA2, ANXA2R, ANXA4, ANXA6, ANXA7, AOAH, AOPEP, AOX1, AP1AR, AP1B1, AP1G1, AP1G2, AP1M1,
AP1S1, AP1S2, AP1S3, AP2A1, AP2A2, AP2B1, AP2M1, AP2S1, AP3B1, AP3B2, AP3D1, AP3M1, AP3M2, AP3S1, AP3S2, AP4B1, AP4E1, AP4M1, AP4S1, AP5M1, AP5S1, AP5Z1, APAF1, APBA1, APBA2,
APBA3, APBB1, APBB2, APBB3, APC, APC2, APCDD1, APEH, APEX1, APEX2, APH1A, APH1B, API5, APIP, APLF, APLP1, APLP2, APMAP, APOA1, APOBEC2, APOBEC4, APOE, APOL2, APOL3, APOL4,
APOLD1, APOM, APOO, APOOL, APP, APPBP2, APPL1, APPL2, APRT, APTX, AQP1, AQP11, AQP3, AQP4, AQP5, AQP6, AQR, ARAF, ARAP1, ARAP3, ARB2A, ARC, ARCN1, AREG, AREL1,
ARF1, ARF3, ARF4, ARF5, ARF6, ARFGAP1, ARFGAP2, ARFGAP3, ARFGEF1, ARFGEF2, ARFIP1, ARFIP2, ARFRP1, ARG2, ARGFX, ARGLU1, ARHGAP1, ARHGAP10, ARHGAP11A, ARHGAP11B, ARHGAP12, ARHGAP15, ARHGAP17, ARHGAP18, ARHGAP19,
ARHGAP20, ARHGAP21, ARHGAP22, ARHGAP23, ARHGAP25, ARHGAP26, ARHGAP27, ARHGAP28, ARHGAP29, ARHGAP31, ARHGAP32, ARHGAP33, ARHGAP35, ARHGAP4, ARHGAP40, ARHGAP42, ARHGAP44, ARHGAP5, ARHGAP6, ARHGAP8, ARHGAP9, ARHGDIA, ARHGEF1, ARHGEF10, ARHGEF10L,
ARHGEF11, ARHGEF12, ARHGEF16, ARHGEF17, ARHGEF18, ARHGEF19, ARHGEF2, ARHGEF25, ARHGEF26, ARHGEF28, ARHGEF3, ARHGEF37, ARHGEF38, ARHGEF39, ARHGEF4, ARHGEF7, ARHGEF9, ARID1A, ARID1B, ARID2, ARID3A, ARID3B, ARID4A, ARID4B, ARID5A,
ARID5B, ARIH1, ARIH2, ARIH2OS, ARK2C, ARK2N, ARL1, ARL13B, ARL14, ARL14EP, ARL14EPL, ARL15, ARL16, ARL17A, ARL2, ARL2-SNX15, ARL2BP, ARL3, ARL4A, ARL4D, ARL5A, ARL5B, ARL5C, ARL6, ARL6IP1,
ARL6IP5, ARL6IP6, ARL8B, ARL9, ARLN, ARMC1, ARMC10, ARMC12, ARMC2, ARMC5, ARMC6, ARMC7, ARMC8, ARMC9, ARMCX1, ARMCX3, ARMCX4, ARMCX5, ARMCX6, ARMH1, ARMH3, ARMH4, ARNT, ARNT2, ARPC1A,
ARPC1B, ARPC2, ARPC3, ARPC4, ARPC4-TTLL3, ARPC5, ARPC5L, ARPIN, ARPIN-AP3S2, ARPP19, ARPP21, ARR3, ARRB1, ARRB2, ARRDC1, ARRDC2, ARRDC3, ARRDC4, ARSA, ARSB, ARSF, ARSG, ARSI, ARSJ, ARSK,
ARSL, ART3, ART5, ARTN, ARV1, ARVCF, ARX, ASAH1, ASAH2B, ASAP1, ASAP2, ASAP3, ASB1, ASB13, ASB15, ASB18, ASB3, ASB5, ASB6, ASB7, ASB8, ASB9, ASCC1, ASCC2, ASCC3,
ASCL3, ASCL4, ASCL5, ASDURF, ASF1A, ASF1B, ASGR1, ASH1L, ASH2L, ASIC1, ASIC2, ASIC3, ASIP, ASL, ASMT, ASMTL, ASNS, ASNSD1, ASPH, ASPHD1, ASPM, ASPN, ASPSCR1, ASS1, ASTE1,
ASTN1, ASTN2, ASXL1, ASXL2, ASXL3, ATAD1, ATAD2, ATAD2B, ATAD3A, ATAD3B, ATAD5, ATAT1, ATE1, ATF1, ATF2, ATF3, ATF4, ATF5, ATF6, ATF6B, ATF7, ATF7-NPFF, ATF7IP, ATG10, ATG101,
ATG12, ATG13, ATG14, ATG16L1, ATG16L2, ATG2A, ATG2B, ATG3, ATG4A, ATG4B, ATG4C, ATG4D, ATG5, ATG7, ATG9A, ATG9B, ATIC, ATL1, ATL2, ATM, ATMIN, ATN1, ATOH1, ATOH8, ATOSA,
ATOSB, ATOX1, ATP10D, ATP11B, ATP11C, ATP12A, ATP13A1, ATP13A2, ATP13A3, ATP13A4, ATP13A5, ATP1A1, ATP1A3, ATP1B1, ATP1B2, ATP1B3, ATP23, ATP2A1, ATP2A2, ATP2B1, ATP2B2, ATP2B3, ATP2B4, ATP2C1, ATP5F1A,
ATP5F1B, ATP5F1C, ATP5F1D, ATP5F1E, ATP5IF1, ATP5MC1, ATP5MC2, ATP5MC3, ATP5ME, ATP5MF, ATP5MF-PTCD1, ATP5MG, ATP5MJ, ATP5MK, ATP5PB, ATP5PD, ATP5PF, ATP5PO, ATP6AP1, ATP6AP1L, ATP6AP2, ATP6V0A1, ATP6V0A2, ATP6V0A4, ATP6V0B,
ATP6V0C, ATP6V0D1, ATP6V0D2, ATP6V0E1, ATP6V0E2, ATP6V1A, ATP6V1B2, ATP6V1C1, ATP6V1D, ATP6V1E1, ATP6V1E2, ATP6V1F, ATP6V1G1, ATP6V1G2, ATP6V1G2-DDX39B, ATP6V1G3, ATP6V1H, ATP7A, ATP7B, ATP8A1, ATP8B2, ATP8B3, ATP8B4, ATP9B, ATPAF1,
ATPAF2, ATPSCKMT, ATR, ATRAID, ATRIP, ATRN, ATRNL1, ATRX, ATXN1, ATXN10, ATXN1L, ATXN2, ATXN2L, ATXN3, ATXN7, ATXN7L1, ATXN7L2, ATXN7L3, ATXN7L3B, AUH, AUNIP, AUP1, AURKA, AURKAIP1, AURKB,
AUTS2, AVIL, AVL9, AVPI1, AVPR1B, AXDND1, AXIN2, AXL, AZI2, AZIN1, AZIN2, B2M, B3GALNT1, B3GALNT2, B3GALT1, B3GALT2, B3GALT4, B3GALT5, B3GALT6, B3GAT3, B3GLCT, B3GNT2, B3GNT5, B3GNT6, B3GNT9,
B4GALNT1, B4GALT1, B4GALT3, B4GALT4, B4GALT5, B4GALT6, B4GALT7, B4GAT1, B9D1, B9D2, BAALC, BAAT, BABAM1, BABAM2, BACE1, BACE2, BACH1, BACH2, BAD, BAG1, BAG2, BAG3, BAG4, BAG5, BAG6,
BAHCC1, BAHD1, BAIAP2, BAIAP2L1, BAIAP3, BAK1, BAMBI, BANF1, BANK1, BANP, BAP1, BAP18, BARD1, BARHL1, BARHL2, BARX2, BASP1, BATF, BATF2, BATF3, BAX, BAZ1A, BAZ1B, BAZ2A, BAZ2B,
BBC3, BBIP1, BBLN, BBOF1, BBS1, BBS10, BBS12, BBS2, BBS4, BBS5, BBS7, BBS9, BBX, BCAP29, BCAP31, BCAR1, BCAR3, BCAS2, BCAS3, BCAS4, BCAT1, BCAT2, BCCIP, BCDIN3D, BCHE,
BCKDHA, BCKDHB, BCKDK, BCL10, BCL11A, BCL11B, BCL2, BCL2L1, BCL2L11, BCL2L12, BCL2L13, BCL2L2, BCL3, BCL6, BCL7B, BCL9, BCL9L, BCLAF1, BCLAF3, BCO1, BCO2, BCOR, BCORL1, BCR, BCS1L,
BDH1, BDH2, BDKRB2, BDNF, BDP1, BECN1, BEND3, BEND4, BEND5, BEND6, BEST1, BEST3, BET1, BET1L, BEX3, BEX5, BFAR, BFSP1, BHLHE22, BHLHE23, BHLHE40, BHLHE41, BICC1, BICD1, BICD2,
BICDL1, BICRA, BICRAL, BID, BIK, BIN1, BIN2, BIN3, BIRC2, BIRC3, BIRC5, BIRC6, BIVM, BKGD, BLCAP, BLM, BLMH, BLOC1S1, BLOC1S2, BLOC1S3, BLOC1S4, BLOC1S5, BLOC1S5-TXNDC5, BLOC1S6, BLTP1,
BLTP2, BLTP3A, BLTP3B, BLVRB, BLZF1, BMAL1, BMERB1, BMF, BMI1, BMP1, BMP2, BMP2K, BMP3, BMP4, BMP5, BMP6, BMP7, BMPER, BMPR1A, BMPR1B, BMPR2, BMS1, BNC1, BNC2, BNIP1,
BNIP2, BNIP3, BNIP3L, BNIPL, BOC, BOD1, BOD1L1, BOK, BOLA1, BOLA3, BOP1, BORA, BORCS5, BORCS7, BORCS7-ASMT, BORCS8, BPGM, BPHL, BPIFA3, BPNT1, BPNT2, BPTF, BRAF, BRAP, BRAT1,
BRCA1, BRCA2, BRCC3, BRD1, BRD10, BRD2, BRD3, BRD3OS, BRD4, BRD7, BRD8, BRD9, BRDT, BRF1, BRF2, BRI3, BRI3BP, BRINP1, BRINP2, BRINP3, BRIP1, BRIX1, BRK1, BRME1, BRMS1,
BRMS1L, BROX, BRPF1, BRPF3, BRSK1, BRSK2, BRWD1, BRWD3, BSCL2, BSDC1, BSG, BSN, BST1, BST2, BTAF1, BTBD1, BTBD10, BTBD17, BTBD18, BTBD19, BTBD3, BTBD7, BTBD8, BTBD9, BTD,
BTF3, BTF3L4, BTG1, BTG2, BTG3, BTK, BTN2A1, BTN2A2, BTN3A1, BTN3A2, BTN3A3, BTRC, BUB1, BUB1B, BUB3, BUD13, BUD23, BUD31, BYSL, BZW1, BZW2, C10orf143, C10orf67, C10orf90, C11orf16,
C11orf24, C11orf52, C11orf65, C11orf68, C11orf71, C11orf91, C11orf96, C11orf98, C12orf42, C12orf43, C12orf57, C12orf60, C12orf76, C14orf119, C14orf132, C14orf39, C14orf93, C15orf40, C15orf61, C16orf46, C16orf86, C16orf95, C17orf100, C17orf67, C17orf75,
C18orf21, C18orf32, C18orf54, C19orf12, C19orf25, C19orf38, C19orf44, C19orf47, C19orf48P, C19orf53, C19orf73, C19orf81, C1D, C1GALT1, C1GALT1C1, C1orf105, C1orf122, C1orf159, C1orf162, C1orf174, C1orf185, C1orf198, C1orf21, C1orf216, C1orf232,
C1orf35, C1orf50, C1orf52, C1orf53, C1orf56, C1orf74, C1orf94, C1QBP, C1QL1, C1QL3, C1QL4, C1QTNF1, C1QTNF3, C1QTNF6, C1R, C1RL, C1S, C2, C20orf141, C20orf203, C20orf96, C21orf58, C21orf91, C22orf15, C22orf23,
C22orf31, C22orf39, C22orf42, C22orf46P, C2CD2, C2CD2L, C2CD3, C2CD4A, C2CD4D, C2CD5, C2orf15, C2orf42, C2orf68, C2orf69, C2orf72, C2orf76, C2orf80, C2orf81, C2orf92, C3, C3AR1, C3orf18, C3orf36, C3orf38, C3orf49,
C3orf62, C3orf80, C4orf33, C4orf36, C4orf46, C4orf51, C5, C5AR1, C5orf15, C5orf22, C5orf24, C5orf34, C5orf47, C5orf63, C5orf67, C6, C6orf118, C6orf120, C6orf136, C6orf141, C6orf163, C6orf47, C6orf52, C6orf58, C6orf62,
C6orf89, C7, C7orf25, C7orf33, C8G, C8orf44, C8orf48, C8orf76, C8orf82, C9, C9orf153, C9orf40, C9orf43, C9orf50, C9orf72, C9orf78, C9orf85, CA1, CA10, CA11, CA12, CA13, CA14, CA2, CA8,
CAAP1, CAB39, CAB39L, CABIN1, CABLES1, CABLES2, CABP1, CABP2, CABP5, CABYR, CACFD1, CACHD1, CACNA1A, CACNA1C, CACNA1D, CACNA1F, CACNA1G, CACNA1I, CACNA1S, CACNA2D1, CACNA2D2, CACNA2D3, CACNA2D4, CACNB1, CACNB2,
CACNB3, CACNB4, CACNG2, CACNG4, CACNG5, CACTIN, CACUL1, CACYBP, CADM1, CADM2, CADM3, CADPS, CADPS2, CAGE1, CALB1, CALB2, CALCOCO1, CALCOCO2, CALCR, CALD1, CALHM4, CALM1, CALM2, CALM3, CALML4,
CALR, CALR3, CALU, CAMK1G, CAMK2A, CAMK2D, CAMK4, CAMKK1, CAMKK2, CAMKMT, CAMKV, CAMLG, CAMSAP1, CAMSAP2, CAMSAP3, CAMTA1, CAMTA2, CAND1, CANT1, CANX, CAP1, CAP2, CAPG, CAPN1, CAPN10,
CAPN13, CAPN14, CAPN15, CAPN2, CAPN5, CAPN7, CAPNS1, CAPRIN1, CAPRIN2, CAPS2, CAPZA1, CAPZA2, CAPZB, CARD10, CARD19, CARD8, CARF, CARHSP1, CARINH, CARM1, CARMIL1, CARMIL2, CARMIL3, CARNMT1, CARS1,
CARS2, CASC3, CASK, CASKIN2, CASP14, CASP2, CASP3, CASP4, CASP6, CASP7, CASP8, CASP9, CASQ1, CAST, CASTOR1, CASTOR3P, CASZ1, CAT, CATIP, CATSPER2, CATSPERB, CATSPERD, CATSPERG, CAV1, CAV3,
CAVIN1, CAVIN3, CBFA2T2, CBFA2T3, CBFB, CBL, CBLB, CBLC, CBLL1, CBLN1, CBLN2, CBLN3, CBR1, CBR4, CBX1, CBX2, CBX3, CBX4, CBX5, CBX6, CBX7, CBX8, CBY1, CC2D1A, CC2D1B,
CC2D2A, CC2D2B, CCAR1, CCAR2, CCBE1, CCDC102A, CCDC102B, CCDC106, CCDC107, CCDC110, CCDC112, CCDC117, CCDC12, CCDC121, CCDC122, CCDC124, CCDC125, CCDC126, CCDC127, CCDC13, CCDC134, CCDC137, CCDC138, CCDC14, CCDC140,
CCDC141, CCDC142, CCDC144A, CCDC146, CCDC148, CCDC149, CCDC15, CCDC150, CCDC157, CCDC158, CCDC159, CCDC163, CCDC167, CCDC169, CCDC170, CCDC171, CCDC174, CCDC175, CCDC178, CCDC18, CCDC180, CCDC181, CCDC183, CCDC184, CCDC186,
CCDC190, CCDC191, CCDC192, CCDC194, CCDC196, CCDC200, CCDC22, CCDC25, CCDC28A, CCDC28A-AS1, CCDC28B, CCDC3, CCDC30, CCDC32, CCDC33, CCDC34, CCDC38, CCDC39, CCDC40, CCDC42, CCDC43, CCDC47, CCDC50, CCDC51, CCDC57,
CCDC59, CCDC6, CCDC60, CCDC61, CCDC66, CCDC69, CCDC7, CCDC71, CCDC71L, CCDC74A, CCDC74B, CCDC77, CCDC8, CCDC80, CCDC81, CCDC82, CCDC83, CCDC85B, CCDC85C, CCDC86, CCDC87, CCDC88A, CCDC88B, CCDC88C, CCDC9,
CCDC90B, CCDC91, CCDC92, CCDC93, CCDC97, CCDC9B, CCHCR1, CCK, CCKAR, CCL15, CCL15-CCL14, CCL18, CCL2, CCL27, CCL28, CCL4, CCM2, CCM2L, CCN1, CCN2, CCN5, CCNA1, CCNA2, CCNB1, CCNB1IP1,
CCNB2, CCNB3, CCNC, CCND1, CCND2, CCND3, CCNDBP1, CCNE1, CCNE2, CCNF, CCNG1, CCNG2, CCNH, CCNI, CCNI2, CCNJ, CCNJL, CCNK, CCNL1, CCNL2, CCNO, CCNQ, CCNT1, CCNT2, CCNY,
CCNYL1, CCP110, CCPG1, CCR10, CCR8, CCS, CCSAP, CCSER1, CCSER2, CCT2, CCT3, CCT4, CCT5, CCT6A, CCT6B, CCT7, CCT8, CCZ1, CCZ1B, CD101, CD163L1, CD164, CD19, CD1D, CD200,
CD24, CD244, CD247, CD248, CD274, CD276, CD2AP, CD2BP2, CD300LG, CD302, CD320, CD37, CD4, CD44, CD46, CD47, CD52, CD55, CD59, CD6, CD63, CD68, CD70, CD72, CD82,
CD8A, CD9, CD96, CD99, CD99L2, CDADC1, CDAN1, CDC123, CDC14A, CDC14B, CDC16, CDC20, CDC20B, CDC23, CDC25A, CDC25B, CDC25C, CDC26, CDC27, CDC34, CDC37, CDC37L1, CDC40, CDC42, CDC42BPA,
CDC42BPB, CDC42EP2, CDC42EP3, CDC42EP4, CDC42SE1, CDC42SE2, CDC45, CDC50A, CDC50B, CDC5L, CDC6, CDC7, CDC73, CDCA2, CDCA3, CDCA4, CDCA5, CDCA7, CDCA7L, CDCA8, CDCP1, CDCP2, CDH10, CDH11, CDH12,
CDH15, CDH16, CDH18, CDH19, CDH2, CDH20, CDH22, CDH23, CDH24, CDH26, CDH6, CDH8, CDH9, CDHR1, CDHR2, CDHR3, CDIN1, CDIP1, CDIPT, CDK1, CDK10, CDK11A, CDK11B, CDK12, CDK13,
CDK14, CDK16, CDK17, CDK18, CDK19, CDK2, CDK20, CDK2AP1, CDK2AP2, CDK4, CDK5, CDK5R1, CDK5R2, CDK5RAP1, CDK5RAP2, CDK5RAP3, CDK6, CDK7, CDK8, CDK9, CDKAL1, CDKL1, CDKL3, CDKL4, CDKL5,
CDKN1A, CDKN1B, CDKN1C, CDKN2A, CDKN2AIP, CDKN2B, CDKN2C, CDKN2D, CDKN3, CDNF, CDO1, CDON, CDPF1, CDR2, CDR2L, CDS1, CDS2, CDT1, CDV3, CDX2, CDYL, CEACAM21, CEACAM7, CEBPA, CEBPB,
CEBPD, CEBPG, CEBPZ, CEBPZOS, CECR2, CELA2A, CELA2B, CELF1, CELF2, CELF3, CELF4, CELF5, CELF6, CELSR1, CELSR2, CELSR3, CEMIP, CEMIP2, CEMP1, CENATAC, CENPA, CENPB, CENPBD1P, CENPC, CENPE,
CENPF, CENPH, CENPI, CENPK, CENPL, CENPM, CENPN, CENPO, CENPP, CENPQ, CENPS, CENPS-CORT, CENPT, CENPU, CENPW, CENPX, CEP104, CEP112, CEP120, CEP126, CEP128, CEP131, CEP135, CEP15, CEP152,
CEP162, CEP164, CEP170, CEP170B, CEP19, CEP192, CEP20, CEP250, CEP290, CEP295, CEP295NL, CEP350, CEP41, CEP43, CEP44, CEP55, CEP57, CEP57L1, CEP63, CEP68, CEP70, CEP72, CEP76, CEP78, CEP85,
CEP85L, CEP89, CEP95, CEP97, CEPT1, CER1, CERCAM, CERKL, CERS2, CERS4, CERS5, CERS6, CERT1, CES1, CES2, CES3, CES4A, CES5A, CETN2, CETN3, CFAP119, CFAP126, CFAP144, CFAP157, CFAP161,
CFAP184, CFAP20, CFAP206, CFAP20DC, CFAP210, CFAP221, CFAP251, CFAP276, CFAP298, CFAP298-TCP10L, CFAP299, CFAP300, CFAP36, CFAP410, CFAP418, CFAP43, CFAP44, CFAP45, CFAP47, CFAP52, CFAP53, CFAP54, CFAP57, CFAP58, CFAP61,
CFAP65, CFAP68, CFAP69, CFAP70, CFAP73, CFAP74, CFAP77, CFAP91, CFAP96, CFAP97, CFAP97D2, CFAP99, CFDP1, CFHR3, CFI, CFL1, CFL2, CFLAR, CFTR, CGB7, CGGBP1, CGN, CGRRF1, CHAC1, CHAC2,
CHAF1A, CHAF1B, CHAMP1, CHCHD1, CHCHD10, CHCHD2, CHCHD3, CHCHD4, CHCHD5, CHCHD6, CHCHD7, CHCT1, CHD1, CHD1L, CHD2, CHD3, CHD4, CHD5, CHD6, CHD7, CHD8, CHD9, CHDH, CHEK1, CHEK2,
CHERP, CHFR, CHGA, CHGB, CHI3L2, CHIA, CHIC1, CHIC2, CHID1, CHIT1, CHKA, CHKB, CHKB-CPT1B, CHL1, CHLSN, CHM, CHML, CHMP1A, CHMP1B, CHMP2A, CHMP2B, CHMP3, CHMP4A, CHMP4B, CHMP5,
CHMP6, CHMP7, CHN1, CHN2, CHODL, CHORDC1, CHP1, CHPF, CHPT1, CHRAC1, CHRDL2, CHRM2, CHRM3, CHRM5, CHRNA1, CHRNA10, CHRNA3, CHRNA4, CHRNA7, CHRNA9, CHRNB1, CHRNB2, CHRNB4, CHRNE, CHST10,
CHST11, CHST12, CHST15, CHST2, CHST7, CHST9, CHSY1, CHTF18, CHTF8, CHTOP, CHUK, CHURC1, CHURC1-FNTB, CIAO1, CIAO2A, CIAO2B, CIAO3, CIAPIN1, CIB1, CIB2, CIB4, CIBAR1, CIC, CIDEB, CIDEC,
CIITA, CILK1, CILP, CIMAP1B, CIMAP1C, CIMAP3, CIMIP5, CIMIP6, CINP, CIP2A, CIPC, CIRBP, CIRSR, CISD1, CISD2, CISH, CIT, CITED1, CITED2, CITED4, CIZ1, CKAP2, CKAP2L, CKAP4, CKAP5,
CKB, CKLF, CKLF-CMTM1, CKM, CKMT2, CKS1B, CKS2, CLASP1, CLASP2, CLASRP, CLBA1, CLCC1, CLCF1, CLCN2, CLCN3, CLCN4, CLCN5, CLCN6, CLCN7, CLCNKA, CLCNKB, CLDN1, CLDN10, CLDN11, CLDN12,
CLDN14, CLDN15, CLDN16, CLDN18, CLDN19, CLDN2, CLDN23, CLDN3, CLDN5, CLDN6, CLDN7, CLDN8, CLDND1, CLEC12B, CLEC16A, CLEC18B, CLEC2B, CLEC4C, CLGN, CLHC1, CLIC1, CLIC2, CLIC4, CLINT1, CLIP1,
CLIP4, CLK1, CLK2, CLK3, CLK4, CLLU1, CLMN, CLMP, CLN3, CLN5, CLN6, CLN8, CLNK, CLNS1A, CLOCK, CLP1, CLPB, CLPP, CLPSL2, CLPTM1, CLPTM1L, CLPX, CLSPN, CLSTN3, CLTA,
CLTB, CLTC, CLTCL1, CLU, CLUH, CLUL1, CLVS1, CLVS2, CLYBL, CMAS, CMC1, CMC2, CMC4, CMKLR2, CMPK1, CMPK2, CMSS1, CMTM3, CMTM5, CMTM6, CMTR1, CMTR2, CNBD2, CNBP, CNDP2,
CNEP1R1, CNGA1, CNGA3, CNGA4, CNGB1, CNGB3, CNIH1, CNIH2, CNIH3, CNIH4, CNKSR1, CNKSR2, CNKSR3, CNN2, CNN3, CNNM2, CNNM3, CNNM4, CNOT1, CNOT10, CNOT11, CNOT12, CNOT2, CNOT3, CNOT4,
CNOT6, CNOT6L, CNOT7, CNOT8, CNOT9, CNP, CNPPD1, CNPY1, CNPY2, CNPY3, CNPY4, CNR1, CNR2, CNRIP1, CNST, CNTD1, CNTFR, CNTLN, CNTN1, CNTN2, CNTN3, CNTN4, CNTN5, CNTN6, CNTNAP1,
CNTNAP2, CNTNAP3, CNTNAP5, CNTRL, CNTROB, COA1, COA3, COA4, COA5, COA6, COA7, COA8, COASY, COBLL1, COCH, COG1, COG2, COG3, COG4, COG5, COG6, COG7, COG8, COIL, COL11A1,
COL12A1, COL13A1, COL14A1, COL15A1, COL16A1, COL17A1, COL19A1, COL1A1, COL1A2, COL21A1, COL23A1, COL25A1, COL26A1, COL27A1, COL28A1, COL2A1, COL4A1, COL4A2, COL4A3, COL4A4, COL4A5, COL4A6, COL5A1, COL5A2, COL6A5,
COL8A1, COL9A1, COL9A2, COLEC11, COLEC12, COLGALT1, COLGALT2, COLQ, COMMD1, COMMD10, COMMD2, COMMD3, COMMD3-BMI1, COMMD4, COMMD5, COMMD6, COMMD7, COMMD8, COMMD9, COMT, COMTD1, COP1, COPA, COPB1, COPB2,
COPE, COPG1, COPG2, COPRS, COPS2, COPS3, COPS4, COPS5, COPS6, COPS7A, COPS7B, COPS8, COPS9, COPZ1, COQ10A, COQ10B, COQ2, COQ3, COQ4, COQ5, COQ6, COQ7, COQ8A, COQ8B, COQ9,
CORIN, CORO1A, CORO1B, CORO1C, CORO2A, CORO2B, CORO7, CORO7-PAM16, COTL1, COX10, COX11, COX14, COX15, COX16, COX17, COX18, COX19, COX20, COX4I1, COX5A, COX5B, COX6A1, COX6B1, COX6B2, COX6C,
COX7A2, COX7A2L, COX7B, COX7C, COX8A, COXFA4, COXFA4L2, CP, CPA4, CPA6, CPAP, CPB1, CPD, CPE, CPEB1, CPEB2, CPEB3, CPEB4, CPLANE1, CPLANE2, CPLX2, CPLX3, CPLX4, CPM, CPNE1,
CPNE3, CPNE4, CPNE6, CPNE8, CPOX, CPPED1, CPQ, CPS1, CPSF1, CPSF2, CPSF3, CPSF4, CPSF4L, CPSF6, CPSF7, CPT1A, CPT1B, CPT1C, CPTP, CPVL, CRABP2, CRACD, CRACDL, CRACR2A, CRACR2B,
CRADD, CRAMP1, CRAT, CRB1, CRBN, CRCP, CREB1, CREB3, CREB3L1, CREB3L2, CREB3L4, CREB5, CREBBP, CREBL2, CREBRF, CREBZF, CREG1, CREG2, CRELD1, CRELD2, CREM, CRHBP, CRHR1, CRHR2, CRIM1,
CRIP2, CRIP3, CRIPAK, CRIPT, CRIPTO, CRISP1, CRISPLD1, CRISPLD2, CRK, CRKL, CRLF1, CRLF3, CRLS1, CRMP1, CRNKL1, CROCC, CROT, CRP, CRTAM, CRTAP, CRTC1, CRTC2, CRTC3, CRX, CRY1,
CRY2, CRYAB, CRYBA1, CRYBA2, CRYBG1, CRYBG3, CRYGC, CRYGN, CRYGS, CRYM, CRYZ, CRYZL1, CS, CSAD, CSAG1, CSDE1, CSE1L, CSF1, CSF1R, CSF3R, CSGALNACT2, CSK, CSKMT, CSMD1, CSMD2,
CSMD3, CSNK1A1, CSNK1D, CSNK1E, CSNK1G1, CSNK1G2, CSNK1G3, CSNK2A1, CSNK2A2, CSNK2B, CSPG4, CSPG5, CSPP1, CSRNP2, CSRNP3, CSRP1, CSRP2, CST3, CST9, CSTF1, CSTF2, CSTF2T, CSTF3, CSTPP1, CT62,
CTBP1, CTBP2, CTBS, CTC1, CTCF, CTCFL, CTDNEP1, CTDP1, CTDSP1, CTDSP2, CTDSPL2, CTF1, CTH, CTIF, CTNNA1, CTNNA2, CTNNA3, CTNNAL1, CTNNB1, CTNNBIP1, CTNNBL1, CTNND1, CTNND2, CTNS, CTPS1,
CTR9, CTSA, CTSB, CTSC, CTSD, CTSF, CTSH, CTSK, CTSL, CTSS, CTSV, CTTN, CTTNBP2, CTTNBP2NL, CTU1, CTU2, CTXN3, CUBN, CUEDC1, CUEDC2, CUL1, CUL2, CUL3, CUL4A, CUL4B,
CUL5, CUL7, CUL9, CUTA, CUTC, CUX1, CUX2, CWC15, CWC22, CWC25, CWC27, CWF19L1, CWF19L2, CX3CL1, CXADR, CXCL11, CXCL12, CXCL14, CXCL2, CXCL3, CXCR4, CXorf38, CXorf58, CXXC1, CXXC4,
CXXC5, CYB561, CYB561A3, CYB561D1, CYB561D2, CYB5A, CYB5B, CYB5D1, CYB5D2, CYB5R1, CYB5R2, CYB5R3, CYB5R4, CYB5R5, CYBA, CYBC1, CYC1, CYCS, CYFIP1, CYFIP2, CYGB, CYLD, CYP11A1, CYP19A1, CYP1B1,
CYP20A1, CYP24A1, CYP26B1, CYP27B1, CYP27C1, CYP2J2, CYP2R1, CYP2S1, CYP2U1, CYP2W1, CYP39A1, CYP46A1, CYP4B1, CYP4F12, CYP4V2, CYP51A1, CYREN, CYRIB, CYSLTR1, CYSRT1, CYSTM1, CYTH1, CYTH2, CYTH3, CYTIP,
CYYR1, CZIB, D2HGDH, DAAM1, DAAM2, DAB1, DAB2, DAB2IP, DACH1, DACT1, DACT3, DAD1, DAG1, DAGLA, DAGLB, DALRD3, DAND5, DAO, DAOA, DAP, DAP3, DAPK1, DAPK2, DAPK3, DAPL1,
DAPP1, DARS1, DARS2, DAW1, DAXX, DAZAP1, DAZAP2, DAZL, DBF4, DBF4B, DBI, DBN1, DBNDD1, DBNL, DBP, DBR1, DBT, DBX1, DBX2, DCAF1, DCAF10, DCAF11, DCAF12, DCAF13, DCAF15,
DCAF16, DCAF17, DCAF4, DCAF5, DCAF6, DCAF7, DCAF8, DCAKD, DCBLD1, DCBLD2, DCC, DCDC2B, DCK, DCLK1, DCLK2, DCLK3, DCLRE1A, DCLRE1B, DCLRE1C, DCN, DCP1A, DCP1B, DCP2, DCPH1, DCPS,
DCST1, DCST2, DCSTAMP, DCT, DCTD, DCTN1, DCTN2, DCTN3, DCTN4, DCTN5, DCTN6, DCTPP1, DCUN1D1, DCUN1D2, DCUN1D3, DCUN1D4, DCUN1D5, DCX, DCXR, DDA1, DDAH1, DDAH2, DDB1, DDB2, DDC,
DDHD1, DDHD2, DDI2, DDIAS, DDIT3, DDIT4, DDIT4L, DDN, DDOST, DDR1, DDR2, DDRGK1, DDX1, DDX10, DDX11, DDX17, DDX18, DDX19A, DDX19B, DDX21, DDX23, DDX24, DDX25, DDX27, DDX31,
DDX39A, DDX39B, DDX3X, DDX3Y, DDX41, DDX42, DDX46, DDX47, DDX49, DDX5, DDX50, DDX51, DDX52, DDX54, DDX55, DDX56, DDX59, DDX6, DDX60L, DEAF1, DECR1, DECR2, DEDD, DEDD2, DEF6,
DEFB108B, DEFB114, DEGS1, DEK, DELEC1, DEMA1, DENND10, DENND11, DENND1A, DENND1B, DENND1C, DENND2A, DENND2B, DENND2C, DENND3, DENND4A, DENND4B, DENND4C, DENND5A, DENND5B, DENND6A, DENR, DEPDC1, DEPDC1B, DEPDC4,
DEPDC5, DEPDC7, DEPP1, DEPTOR, DERA, DERL1, DERL2, DERPC, DESI1, DESI2, DET1, DEUP1, DEXI, DFFA, DFFB, DGAT1, DGAT2, DGAT2L6, DGCR2, DGCR6L, DGCR8, DGKA, DGKB, DGKD, DGKE,
DGKH, DGKI, DGKQ, DGKZ, DGLUCY, DGUOK, DHCR24, DHCR7, DHDDS, DHDH, DHFR, DHFR2, DHODH, DHPS, DHRS1, DHRS11, DHRS12, DHRS13, DHRS3, DHRS4, DHRS7, DHRS7B, DHRS7C, DHTKD1, DHX15,
DHX16, DHX29, DHX30, DHX32, DHX33, DHX34, DHX35, DHX36, DHX37, DHX38, DHX40, DHX57, DHX58, DHX8, DHX9, DIABLO, DIAPH1, DIAPH2, DIAPH3, DICER1, DIDO1, DIMT1, DIO1, DIO2, DIO3,
DIP2A, DIP2B, DIP2C, DIP2C-AS1, DIPK1A, DIPK1B, DIPK2A, DIPK2B, DIRAS2, DIRC1, DIS3, DIS3L, DIS3L2, DISC1, DISP1, DISP2, DISP3, DIXDC1, DKC1, DKFZp434P228, DKK1, DKK2, DKK3, DKK4, DKKL1,
DLAT, DLC1, DLD, DLEC1, DLEU1, DLEU7, DLG1, DLG2, DLG3, DLG4, DLG5, DLGAP1, DLGAP4, DLGAP5, DLL1, DLL3, DLL4, DLST, DLX1, DLX2, DLX3, DLX4, DLX5, DLX6, DMAC2,
DMAC2L, DMAP1, DMC1, DMD, DMGDH, DMP1, DMPK, DMRT3, DMRTA1, DMRTC2, DMTF1, DMWD, DMXL1, DMXL2, DNA2, DNAAF1, DNAAF10, DNAAF11, DNAAF19, DNAAF2, DNAAF3, DNAAF4, DNAAF5, DNAAF6, DNAAF8,
DNAAF9, DNAH1, DNAH10, DNAH12, DNAH14, DNAH2, DNAH6, DNAH7, DNAH8, DNAH9, DNAI1, DNAI2, DNAI3, DNAI4, DNAI7, DNAJA1, DNAJA2, DNAJA3, DNAJB1, DNAJB11, DNAJB12, DNAJB14, DNAJB2, DNAJB4, DNAJB5,
DNAJB6, DNAJB9, DNAJC1, DNAJC10, DNAJC11, DNAJC12, DNAJC13, DNAJC14, DNAJC15, DNAJC16, DNAJC17, DNAJC18, DNAJC19, DNAJC2, DNAJC21, DNAJC24, DNAJC25, DNAJC25-GNG10, DNAJC27, DNAJC28, DNAJC3, DNAJC30, DNAJC4, DNAJC5, DNAJC5B,
DNAJC6, DNAJC7, DNAJC8, DNAJC9, DNAL1, DNAL4, DNALI1, DNASE1, DNASE2, DNER, DNHD1, DNM1, DNM1L, DNM2, DNM3, DNMBP, DNMT1, DNMT3A, DNMT3B, DNPEP, DNTTIP1, DNTTIP2, DOC2A, DOCK10, DOCK3,
DOCK4, DOCK5, DOCK7, DOCK8, DOCK8-AS1, DOCK9, DOHH, DOK1, DOK4, DOK5, DOK6, DOK7, DOLK, DOLPP1, DONSON, DOP1A, DOP1B, DORIP1, DPAGT1, DPCD, DPEP1, DPF1, DPF2, DPF3, DPH1,
DPH2, DPH3, DPH5, DPH6, DPH7, DPM1, DPM2, DPM3, DPP10, DPP3, DPP4, DPP8, DPP9, DPPA2, DPPA3, DPPA4, DPY19L1, DPY19L2, DPY19L3, DPY19L4, DPY30, DPYD, DPYS, DPYSL2, DPYSL3,
DPYSL5, DQX1, DR1, DRAM1, DRAM2, DRAP1, DRAXIN, DRC10, DRC12, DRC2, DRC3, DRC4, DRC7, DRC8, DRC9, DRD1, DRD3, DRD4, DRG1, DRG2, DRGX, DROSHA, DSC2, DSCAML1, DSCC1,
DSE, DSEL, DSG2, DSN1, DSP, DST, DSTN, DSTYK, DTD1, DTD2, DTHD1, DTL, DTNA, DTNB, DTNBP1, DTWD1, DTWD2, DTX3, DTX4, DTYMK, DUS1L, DUS2, DUS3L, DUS4L, DUSP1,
DUSP10, DUSP11, DUSP12, DUSP13B, DUSP14, DUSP16, DUSP18, DUSP19, DUSP2, DUSP22, DUSP26, DUSP28, DUSP3, DUSP4, DUSP5, DUSP6, DUSP7, DUSP8, DUT, DVL1, DVL2, DVL3, DXO, DYM, DYNC1H1,
DYNC1I1, DYNC1I2, DYNC1LI1, DYNC1LI2, DYNC2H1, DYNC2I1, DYNC2I2, DYNC2LI1, DYNLL1, DYNLL2, DYNLRB1, DYNLRB2, DYNLT1, DYNLT2, DYNLT2B, DYNLT3, DYNLT4, DYRK1A, DYRK1B, DYRK2, DYRK3, DYRK4, DYSF, DZANK1, DZIP1,
DZIP1L, DZIP3, E2F1, E2F2, E2F3, E2F4, E2F5, E2F6, E2F7, E2F8, E4F1, EAF1, EAF2, EAPP, EARS2, EBAG9, EBF1, EBF2, EBF3, EBF4, EBLN2, EBNA1BP2, EBP, EBPL, ECD,
ECE1, ECE2, ECH1, ECHDC1, ECHDC2, ECHDC3, ECI1, ECM2, ECPAS, ECRG4, ECSIT, ECT2, ECT2L, EDA, EDARADD, EDC3, EDC4, EDEM1, EDEM2, EDEM3, EDF1, EDN1, EDNRB, EDRF1, EEA1,
EED, EEF1A1, EEF1AKMT1, EEF1AKMT2, EEF1AKMT3, EEF1AKMT4, EEF1AKMT4-ECE2, EEF1B2, EEF1D, EEF1G, EEF2, EEF2K, EEF2KMT, EEFSEC, EEIG1, EEIG2, EEPD1, EFCAB10, EFCAB11, EFCAB12, EFCAB14, EFCAB5, EFCAB6, EFCAB7, EFEMP2
